TMEM51-AS1
Homo sapiens, Enrichr library lncHUB lncRNA Co-Expression

Set type: genes whose expression correlates most with the named gene across public RNA-seq samples
Resource: https://amp.pharm.mssm.edu/lnchub/

Genes (100):
AMER2, APBA2, APC2, ASIC1, ATAT1, ATP1B2, B3GAT1, BAALC, CACNG7, CADM4, CASTOR3P, CERS1, CLCN6, CLIP2, CMTM5, CSPG5, CTNND2, DCLK2, DNAJC18, DNER, DPYSL2, DSCAML1, DTNA, FAM168A, FEZ1,
FMN2, FXYD6, FYN, GAREM2, GDF1, GFAP, GPM6A, GPM6B, GPR173, GPRC5B, GRIA4, GRIK4, IQCK, KAZN, KCNJ10, LHFPL4, LRRTM3, MIR9-1HG, MTSS2, NCAM1, NIM1K, NKAIN4, NLGN2, NLGN3, NRXN2,
OLIG1, OLIG2, PCDHGA1, PCDHGA10, PCDHGA11, PCDHGA12, PCDHGA2, PCDHGA3, PCDHGA4, PCDHGA5, PCDHGA6, PCDHGA7, PCDHGA8, PCDHGA9, PCDHGB1, PCDHGB2, PCDHGB3, PCDHGB4, PCDHGB5, PCDHGB6, PCDHGB7, PCDHGC3, PCDHGC4, PCDHGC5, PEA15,
PHLPP1, PHYHIPL, PLEKHB1, POU6F1, PPP2R2B, PURG, PWWP3A, QKI, RAB41, RASSF2, RFTN2, RFX4, RND2, SCD5, SEPTIN8, SHISA7, SIRT2, SLAIN1, SLITRK2, SYT11, THRA, TMOD2, TRIM9, TSC22D4, TTYH1
